Gene list: BXPC-3
Species: Homo sapiens
Database: Harmonizome dataset COSMIC Cell Line Gene CNV Profiles
Description: Human pancreatic adenocarcinoma cell line, established from a 61 year old human female. (BRENDA Tissue and Enzyme Source Ontology, BTO_0001861)
Set type: cell line
Association: gene-cell line associations by copy number variation of gene across cell lines
Measurement: copy number variation by microarray

Low copy number (59):
- RIPK4 (receptor interacting serine/threonine kinase 4)
- UMODL1 (uromodulin like 1)
- MX1 (MX dynamin like GTPase 1)
- PRDM15 (PR/SET domain 15)
- LINC00112 (long independently transcribed non-coding RNA 112)
- LINC00111 (long independently transcribed non-coding RNA 111)
- LINC00479 (long independently transcribed non-coding RNA 479)
- UMODL1-AS1 (UMODL1 antisense RNA 1)
- ZNF295-AS1 (ZNF295 antisense RNA 1)
- ABCG1 (ATP binding cassette subfamily G member 1)
- C2CD2 (C2 calcium dependent domain containing 2)
- TMPRSS2 (transmembrane serine protease 2)
- ZBTB21 (zinc finger and BTB domain containing 21)
- CACNB2 (calcium voltage-gated channel auxiliary subunit beta 2)
- SLC39A12 (solute carrier family 39 member 12)
- MRC1 (mannose receptor C-type 1)
- USP47 (ubiquitin specific peptidase 47)
- DKK3 (dickkopf Wnt signaling pathway inhibitor 3)
- MICAL2 (microtubule associated monooxygenase, calponin and LIM domain containing 2)
- DELEC1 (deleted in esophageal cancer 1)
- TNFSF15 (TNF superfamily member 15)
- LOC100505478
- TNC (tenascin C)
- TNFSF8 (TNF superfamily member 8)
- ASCC1 (activating signal cointegrator 1 complex subunit 1)
- ANAPC16 (anaphase promoting complex subunit 16)
- PSAP (prosaposin)
- VSIR (V-set immunoregulatory receptor)
- C10orf105 (chromosome 10 open reading frame 105)
- CDH23 (cadherin related 23)
- SERHL2 (serine hydrolase like 2)
- RRP7BP (ribosomal RNA processing 7 homolog B, pseudogene)
- POU5F2 (POU domain class 5, transcription factor 2)
- GLIS3 (GLIS family zinc finger 3)
- GLIS3-AS1 (GLIS3 antisense RNA 1)
- MRO (maestro)
- LINC01630 (long independently transcribed non-coding RNA 1630)
- ME2 (malic enzyme 2)
- MEX3C (mex-3 RNA binding family member C)
- MAOA (monoamine oxidase A)
- MAOB (monoamine oxidase B)
- ELAC1 (elaC ribonuclease Z 1)
- PRKN (parkin RBR E3 ubiquitin protein ligase)
- SMAD4 (SMAD family member 4)
- CCSER1 (coiled-coil serine rich protein 1)
- IFNA16 (interferon alpha 16)
- IFNA17 (interferon alpha 17)
- IFNA10 (interferon alpha 10)
- IFNA14 (interferon alpha 14)
- IFNA7 (interferon alpha 7)
- IFNA22P (interferon alpha 22, pseudogene)
- IFNA5 (interferon alpha 5)
- KLHL9 (kelch like family member 9)
- IFNA6 (interferon alpha 6)
- IFNA13 (interferon alpha 13)
- IFNA2 (interferon alpha 2)
- IFNA8 (interferon alpha 8)
- IFNA1 (interferon alpha 1)
- IFNE (interferon epsilon)
